# a-HCV15 ()

Organism: Homo sapiens
Source: Harmonizome dataset NURSA Protein Complexes
Set type: protein complex
Association: protein-protein complex associations by identification of protein in complex recovered using IP-MS
Measurement: protein complex by immuno-precipitation followed by mass spectrometry

Genes (33):
HSP90AA1 CPSF7 GTF2I NAT10 TUBA3E CLTC HNRNPU TOP2A TUBB NUP50 MAD1L1 HSPA2 KPNA2 HSPA5 ESCO2 NUP153 DDX5 GHDC TUBB6 LMNA HSPA8 RPL7 TUBB2A FLNA BAG6
EEF1A2 CEP44 HSPA6 RPL14 G6PD TUBB4B RUVBL2 BPIFB6
